Organism: Homo sapiens
Source: ChEA3, ARCHS4 co-expression library
Content: the 300 genes whose expression follows the factor's most closely across public RNA-seq samples

Co-expressed genes (300):
SLC35E3 ORC4 OPHN1 RPS6KA5 ABCC9 SHISA9 KPNA5 CCDC122 PEX26 CA5A WDPCP CYSLTR1 RPAP2 WTIP ZNF506 HERC2P8 HERC2P5 FAM221A KIAA1328 C2CD3 PCDHA4 ADAMTSL3 FRK MCF2L2 MPV17L
CCDC125 ZNF793 TMEM212 ZBTB8B MIPOL1 CLN5 METTL21A INTU ZNF556 HNRNPA1P54 SULT1B1 FAM228B GEMIN6 MGAT4C ATXN3 ASB3 TBC1D8B ZBTB8A CFAP69 SLC9A4 CNKSR3 ORC6 SFT2D2 ACOT11 TSLIG3C
NEDD4 POLR2J3 ZNF26 L2HGDH ASTN2 BLOC1S6 TRIM72 ACBD7 TTC7B ADAMTS4 ZNF554 ODF2L ADAM32 HELB TMEM192 HLA-DQA1 FSIP2 CFAP54 OPA3 AGO3 ARMC10 ZNF891 ZNF562 MYLK3 PCSK7
RASEF TCEANC2 TMEM182 ZNF431 LRRC57 TMEM45A HTN1 OR7E94P NMNAT1 KCNB1 AP1M1 CFLAR XKR9 GNRHR2 ATP9B TLCD2 ZNF8 SPC25 CYB5R5 TOGARAM2 KLHL33 MORC4 ZKSCAN3 AP4S1 SCAND2P
ZNF850 TCAF2 PARP15 FBXO15 C5AR2 B4GALNT2 OLA1P3 SLC25A16 TRIM73 ORAI2 GADL1 COL28A1 USP8 ZNF471 ZNF37BP KIR3DX1 ZNF670-ZNF695 REXO1L1P ZNF713 RILPL1 TIGD1 GK5 PEAK1 PKD1L2 METTL2B
ZNF70 CDKL5 GTF2IRD2 ZNF519 ABCA9 NPFFR1 SLC27A5 FGF13 EFCAB12 ZNF382 MAPKAPK5 MTO1 RASGRP3 SRD5A1 GABPB2 ANKLE2 SPINK9 ZNF587 INO80C HCAR1 ATP10B BCAS4 AKR1B15 CFAP74 ZNF383
SLC28A2 ZNF774 TRIM41 ZNF37A GPR137C ZSCAN30 DPY19L2P2 SPATA6L ZBTB25 KCNV1 YIPF4 ARL10 SPIRE2 CCDC169 TPH2 XKR4 CCDC30 IRGQ GOSR1 SPTLC3 DMAC2L SLC16A7 FBXL20 CSPG4P12 XPNPEP3
SZT2 GALR1 STK33 CCDC144A RILPL2 MYORG TCTN1 CACNA1A LRCH3 CLN3 ZNF785 SMAD2 RNFT2 EBPL KCNJ15 FAM227A ERVW-1 PGBD4 RPP14 XRCC2 KCNE4 DAPK2 PLCXD1 EPB41L4A HINFP
APOL4 HOOK3 CHRNA7 ZNF791 FAM110D PDE12 NOL9 RBM28 EFCAB11 PPIAL4G TEX9 HEMK1 DISP2 PSPN TCF23 TSSC2 ASPA ST3GAL2 SLC14A2 ZNF264 MORN3 AACS SBF2 CFAP92 RAD51D
NDUFV3 GRAMD4P3 KLRD1 SH2D3A PPP5D1P NEK5 CATSPERG TMEM266 RNF115 GSTO2 PCDHGA6 ZNF101 ZNF665 CRYBB2P1 MDM4 NXNL2 SPRYD4 SCLY GLIPR1L2 ZNF493 SFXN2 LINC02210 ZDHHC24 WHAMMP3 TOR1AIP2
TAF8 SLC35A3 PUS7L SLC60A2 MRPS17P1 OR7D2 CYP3A5 UNC80 CYB5R4 NRDE2 CEP43 WFDC1 ANKRD20A3P ARPIN NOS1 KIF6 ZNF320 ZNF844 EYS NUGGC CAPS2 ANKLE1 ZBTB37 GJC1 TSPAN10
KIAA2012 ZNF674 IGFL4 POTEC FBXO48 NAALADL2 MBD5 SCAI TRMT9B CA5B DNAL1 ZNF283 DRAXIN SCIMP SPACA6 KYNU CNR2 PDE4C EFHC1 MAST1 HYKK PXMP4 SULT1C2 TYRO3 OPRD1

Transcription factor: ZNF445 (zinc finger protein 445)
